GO term: interleukin-1 receptor complex
Species: Canis lupus familiaris
Database: Gene Ontology annotations
Description: A protein complex that binds interleukin-1; comprises an alpha and a beta subunit.
Identifier: GO:0045323
Synonyms: IL-1 receptor complex
Parent terms: is a plasma membrane signaling receptor complex
Aspect: cellular component
Evidence codes: IEA electronic annotation

Genes annotated directly (2):
- IL1RAP (interleukin 1 receptor accessory protein): part of, IEA
- IL1R2 (interleukin 1 receptor type 2): part of, IEA
